Organism: Homo sapiens
Source: Enrichr library Rummagene signatures
Set type: gene sets mined from supplementary tables of open-access papers
Resource: https://rummagene.com/

Labelled down (28):
ALDOB ATP1B1 BPNT2 CLCA1 EEF2 EIF4B EML4 GLUD1 GLUD2 GTF2A2 H2AZ2 IVNS1ABP KIT MMP7 NOP53 NPC2 PABPC1 PABPC3 PDCD4 PDHA1 PIGR PLAAT3 PPP1R1B PTMA SCIN
SDC4 SLC12A2 SORD

Set: PMC8458097-42255 2021 458 MOESM10 ESM.xlsx-Goblet Cell Proximal down-Genes
Study: PMC8458097
